Set: Skin-cd1c-positive Myeloid Dendritic Cell
Species: Homo sapiens
Database: Enrichr library Tabula Sapiens
Set type: marker genes of a cell type
Resource: https://tabula-sapiens-portal.ds.czbiohub.org/

Genes (100):
AKAP12, ANXA5, AREG, ATP5F1E, B2M, BASP1, BTG1, CCL17, CCL22, CCR7, CD63, CD74, CD83, CEBPB, COXFA4L3, CXCL1, CXCL2, CXCL3, CXCL5, CXCL8, EEF1A1, EREG, FAU, FTH1, FTL,
G0S2, GAPDH, GPR183, H3-3A, HLA-B, HLA-DPA1, HLA-DQA1, HLA-DRA, HLA-DRB1, IER3, IL1B, IL1R2, LGALS1, MRPS6, MT-ATP6, MT-CO1, MT-CO2, MT-CO3, MT-CYB, MT-ND1, MT-ND3, MT-ND4, MT2A, MYL6, NFKBIA,
OAZ1, PABPC1, PFN1, PNRC1, RGS1, RPL11, RPL12, RPL18A, RPL19, RPL21, RPL26, RPL28, RPL29, RPL30, RPL32, RPL34, RPL37, RPL37A, RPL39, RPL41, RPL8, RPLP1, RPLP2, RPS10, RPS14,
RPS15, RPS16, RPS18, RPS19, RPS21, RPS23, RPS24, RPS27, RPS27A, RPS28, RPS29, RPS3A, RPS9, S100A10, S100A11, S100A6, SOD2, SRGN, THBS1, TIMP1, TMSB10, TMSB4X, TPT1, UBA52, VIM
